Compounds and their targets, Probes & Drugs
Organism: Homo sapiens

CPI-169: REP (biochemical pActivity 5.14); EZH1 (inhibitor; biochemical pActivity 8.19); EZH2 (inhibitor; biochemical pActivity 9.62; cellular pActivity 7.1)
Z-DEVD-FMK: REP (biochemical pActivity 5.17); CD274 (biochemical pActivity 6.52)
DROLOXIFENE: REP (biochemical pActivity 5.18); ESR1 (modulator; drug target); ESR2 (modulator; drug target)
MG-115: REP (biochemical pActivity 5.2)
ML188 Analog: REP (biochemical pActivity 5.21)
FBA-IN-1: REP (biochemical pActivity 5.21); FBA1 (covalent; biochemical pActivity 7.04)
SOFALCONE: REP (biochemical pActivity 5.22)
PD241300: REP (biochemical pActivity 5.22)
PD246068: REP (biochemical pActivity 5.23); MAOA (cellular pActivity 4.45)
PD101238: REP (biochemical pActivity 5.24)
PD090735: REP (biochemical pActivity 5.24); HTR2A (cellular pActivity 5.36); TAAR1 (cellular pActivity 5.47)
PD241266: REP (biochemical pActivity 5.26)
PRISTIMERIN: REP (biochemical pActivity 5.26); MGLL (biochemical pActivity 7.03)
Celastrol methyl ester: REP (biochemical pActivity 5.26); PTPN1 (biochemical pActivity 5.05)
NMDAR antagonist 3: REP (biochemical pActivity 5.28); DRD2 (cellular pActivity 5.04)
tropifexor: REP (biochemical pActivity 5.29); NR1H4 (binding agent, agonist; biochemical pActivity 9.7; cellular pActivity 9.15; drug target)
Heclin: REP (biochemical pActivity 5.3)
hematoporphyrin: REP (biochemical pActivity 5.32)
Isofloxythepin: REP (biochemical pActivity 5.32)
hematoporphyrin: REP (biochemical pActivity 5.32)
ISOPOMIFERIN: REP (biochemical pActivity 5.35)
CEPHARANTINE: REP (biochemical pActivity 5.35)
PD236266: REP (biochemical pActivity 5.37)
DEHYDROHIRSUTANONOL: REP (biochemical pActivity 5.39); 1A (biochemical pActivity 5.39)
MG-132: REP (biochemical pActivity 5.41)
OXYCLOZANIDE: REP (biochemical pActivity 5.43); HSPA5 (cellular pActivity 4.0)
PD062479: REP (biochemical pActivity 5.44)
Salvianolic acid B: REP (biochemical pActivity 5.47)
PD062442: REP (biochemical pActivity 5.47)
PD217385: REP (biochemical pActivity 5.47); GBA1 (cellular pActivity 4.72)
(Rac)-X77: REP (biochemical pActivity 5.48)
PD168661: REP (biochemical pActivity 5.48); FBP1 (covalent; biochemical pActivity 5.69)
Antidepressant agent 10: REP (biochemical pActivity 5.48); HTR1A (biochemical pActivity 6.72); HTR2A (biochemical pActivity 6.96)
MG-115: REP (biochemical pActivity 5.5)
FORSYTHIASIDE: REP (biochemical pActivity 5.5)
PD005503: REP (biochemical pActivity 5.52); MURB (biochemical pActivity 6.77); 1A (biochemical pActivity 5.52)
GLUCOSAMINE SULFATE: REP (biochemical pActivity 5.53)
FORSYTHOSIDE B: REP (biochemical pActivity 5.54)
PD193839: REP (biochemical pActivity 5.54); 1A (inhibitor; covalent)
X77: REP (biochemical pActivity 5.55)
